microRNA set: TIMM17A
Species: Homo sapiens
Database: miEAA, NPInter precursor

microRNAs (3):
hsa-mir-137, hsa-mir-191, hsa-mir-29c
